Organism: Homo sapiens
Source: Harmonizome dataset COMPARTMENTS Text-mining Protein Localization Evidence Scores
Set type: cellular component
Association: protein-cellular component associations from automated text-mining of biomedical literature
Measurement: association by text-mining

Genes (236):
AURKB, CENPE, NDC80, BUB1B, BUB1, NUMA1, KIF11, KIF18A, NUF2, KNL1, PLK1, SPC24, INCENP, SKA1, KIF2B, DCTN1, KIF2A, BUB3, ZW10, SPC25, DLGAP5, CENPH, KIF18B, TPX2, MIS12,
SGO1, KIF2C, CENPC, CLASP1, CDK1, CDC20, TUBA1A, SKA2, SKA3, CKAP5, ZWILCH, CENPF, KIF4A, PCNT, NEDD1, CENPT, ZNF207, MAP4, PTTG1, ZWINT, HAUS6, CENPL, SACK1D, ANLN, MAD2L1P1,
CCNB1, MISP, CCP110, MAPT, MAP2, CENPS, TACC3, ESPL1, H3-7, H3-3A, H3-3B, CNTLN, PPP1R7, CDCA8, KIZ, MAD2L1, VPS72, BIRC5, KIF23, CENPQ, H3-5, CLIP1, CIB3, RAN, STMN1,
CEP57, CENPN, MTUS2, CENPW, CEP72, SPAG8, PRC1, CENPU, NUSAP1, NSL1, CEP41, TUBGCP3, SPAG5, RAD21, DCTN2, NUDCD3, STRA13, EML3, ANAPC16, PTPA, CENPB, KIF15, NAT14, DIAPH2, TBL1XR1,
BCAS2, PINX1, DYNC1H1, TEX14, CENPA, THOC7, FMN2, PARD6A, MAP1S, SKP1, GPR162, AMT, BLOC1S2, NUBP1, SPDL1, NUBP2, AURKC, DNAH12, DNAH14, KIF24, PDCL2, FIGN, DYNLT3, CEP170, CKAP2,
MAPK6, DNAH5, IFT74, HMMR, GOLGA4, CALM3, CALM2, CALM1, KIF5B, CSPP1, PAFAH1B1, STAC, FTMT, DNAH9, ECT2, KIF22, NDEL1, SPIN1, TACC2, KIF14, TACC1, TBCD, APC, TP53, NIN,
CDC42, FMN1, SMC4, KIF1C, NEK7, CDC27, KIF13B, SGO2, RASSF1, DYNLT1, TUBGCP2, INSC, TUBG1, KIF1A, PLK2, LSM14A, RUVBL1, NCBP1, ARR3, RAE1, TPR, ARHGEF2, COLEC12, NEK6, MTAP,
KIFAP3, AURKA, MARK2, H2AC14, H2AJ, H2AC7, H2AC12, H2AC17, H2AC11, MACROH2A2, H2AC8, H2AC4, H2AZ2, H2AB1, CEP192, NEK9, SF3A2, H2AB2, SUCLG2, MACROH2A1, DPYSL3, CCDC62, CRMP1, ARL2, PAK2,
PAK4, CNOT1, NDE1, EEA1, KNTC1, NDRG1, CAMKK2, SMC1A, MYO10, CLASP2, GPR176, SUN1, WAPL, ERG, TXNDC9, ARHGEF7, SEPTIN5, RGPD3, UBE2D2, KAT2B, SCIN, RPS6KA1, TMOD4, CALB2, USP7,
CYLD, LIMK1, LAMP1, AFDN, RANBP2, NUMB, RANGAP1, VHL, PLEK, DYNLL1, NUP107

Set: spindle microtubule
Any microtubule that is part of a mitotic or meiotic spindle; anchored at one spindle pole. (Gene Ontology, GO_0005876)
